# Paget Disease

Organism: Homo sapiens
Source: Enrichr library GeDiPNet 2023
Set type: genes associated with a disease
Resource: http://gedipnet.bicnirrh.res.in/

Genes (14):
CSF1, DCSTAMP, DPYS, MRNIP, NUP205, OPTN, PIGN, PML, RIN3, SLC25A43, SQSTM1, TNFRSF11A, TNFRSF11B, ZNF687
